# DNA N6-methyladenine demethylase activity

Organism: Xenopus laevis
Source: Gene Ontology annotations
Aspect: molecular function
Evidence codes: IEA electronic annotation

Catalysis of the reaction: 2-oxoglutarate + an N6-methyl-2'-deoxyadenosine in DNA + O2 = a 2'-deoxyadenosine in DNA + CO2 + formaldehyde + succinate.

Genes annotated directly (1):
- alkbh1.L (alkB homolog 1, histone H2A dioxygenase L homeolog): enables, IEA

Identifier: GO:0141131
Synonyms: DNA N(6)-methyladenine demethylase activity
Parent terms: is a 2-oxoglutarate-dependent dioxygenase activity; is a DNA demethylase activity
